# response to light stimulus

Organism: Homo sapiens
Source: Gene Ontology annotations
Aspect: biological process
Evidence codes: IEA electronic annotation; IMP mutant phenotype; ISS sequence or structural similarity; TAS traceable author statement

Any process that results in a change in state or activity of a cell or an organism (in terms of movement, secretion, enzyme production, gene expression, etc.) as a result of a light stimulus, electromagnetic radiation of wavelengths classified as infrared, visible or ultraviolet light.

Genes annotated directly (7):
- GNAT1 (G protein subunit alpha transducin 1): involved in, ISS; ISS (part of pinealocyte; part of pineal body)
- MAPK10 (mitogen-activated protein kinase 10): involved in, ISS
- CRY1 (cryptochrome circadian regulator 1): involved in, ISS; IEA
- DRD2 (dopamine receptor D2): involved in, ISS
- FECH (ferrochelatase): involved in, TAS PMID:1376018
- CRY2 (cryptochrome circadian regulator 2): involved in, IMP PMID:15751956; ISS; IEA
- COPS3 (COP9 signalosome subunit 3): involved in, TAS PMID:9535219

Genes annotated directly: involved in, IEA (12):
GRK1, GUCY2F, JUND, AANAT, DUSP1, SLC24A1, RP1, ELK1, GUCA1B, FOS, RPE65, MYO15A

Further genes annotated to more specific terms (239):
ABCA4, ABCA7, ABCC8, ACTR5, AGRP, AKT1, ALDH3A1, APP, AQP1, ARR3, ATF4, ATOH7, ATP8A2, ATR, AURKB, BAK1, BCL3, BHLHE40, BRSK1, CABP1, CABP2, CABP4, CABP5, CACNA1F, CACNA2D4,
CASP9, CAT, CCAR2, CCDC66, CCND1, CDKN1A, CDKN2D, CDS1, CEP250, CERS1, CHRD, CHRNB2, CIRBP, CLOCK, CNGB1, COPS9, CPT1B, CREB1, CRIP1, CRTC1, CUL4A, CUL4B, DCT, DCUN1D3, DDB1,
DDB2, DEAF1, DHX36, DRD1, DRD3, DSG1, DTL, DYNLRB1, EGFR, EIF2AK4, EIF2S1, ELANE, ELOVL4, ERCC1, ERCC3, ERCC4, ERCC5, ERCC8, EYS, FBXL21P, FBXL3, FBXW7, FEN1, FOXB1, GNA11,
GNAQ, GNAT2, GNAT3, GNB5, GNGT2, GPR52, GPR88, GPX1, GRIN1, GRK7, GRM6, GTF2H2, GUCA1A, H2AC25, HOXA1, HYAL1, HYAL2, HYAL3, ID2, IL12A, IL12B, INO80, IVL, KCNC1, KCNC2,
KDM1A, KIT, LCN2, MAP2K7, MAP3K20, MAP3K4, MAP4K3, MAPK11, MAPK13, MAPK14, MAPK8, MC1R, MDM2, MEN1, METTL3, MFAP4, MME, MMP1, MMP2, MMP3, MMP9, MSH2, MSH6, MT-ND3, MTA1,
MYC, N4BP1, NDRG4, NEDD4, NETO1, NF1, NLRP1, NMU, NOC2L, NOG, NPHP1, NPHP4, NPM1, NPY, NR2E3, NSMCE3, OPN1LW, OPN1MW, OPN1MW2, OPN1MW3, OPN1SW, OPN3, OPN4, OPN5, PARP1,
PCLAF, PCNA, PDC, PDE6A, PDE6B, PDE6C, PDE6H, PER1, PER2, PER3, PIAS1, PLEKHB1, PLN, PML, POLD1, POLD3, POLH, POLK, PPID, PPP1CA, PPP1CB, PPP1CC, PRCD, PRIMPOL, PRKAA1,
PRKCD, PRPH2, PTPRK, RAG1, RBM4, RBM4B, RBX1, REEP6, RELA, RGR, RGS14, RGS9, RGS9BP, RHBDD1, RHNO1, RHO, RPAIN, RPL26, RRH, RUVBL2, SAG, SCARA3, SCN11A, SDE2, SDF4,
SERPINB13, SIK1, SIRT1, SIRT6, SLC24A2, SLC24A4, SMPD1, SPRTN, ST20, STK11, SYNPO, TAF1, TAFA2, TIMP1, TMEM161A, TP53, TP53I13, TRIAP1, TRIM32, TRPC3, TRPM1, TUBA1A, TULP1, TYR, UBE2A,
UBE2B, UBE4B, UNC119, USF1, USP1, USP2, USP28, UVSSA, WRN, XPA, XPC, YY1, ZBTB1, ZRANB3

Identifier: GO:0009416
Parent terms: is a response to radiation
Child terms with annotated genes: visual behavior (29); response to UV (130); detection of light stimulus (55); response to blue light (7); response to light intensity (11); photoperiodism (29); photoresponse recovery (10); cellular response to light stimulus (102)
